Organism: Saccharomyces cerevisiae S288C
Source: Saccharomyces Genome Database phenotype annotations

Genes whose perturbation gives this phenotype (1):
- MBF1 (multiprotein-bridging factor 1): null, classical genetics, decreased induction of Gcn4p in the null mutant upon 3-AT treatment, a Gcn2-activating stress induce PMID:39566505; null, classical genetics, decreased induction of the GCN4-lacZ reporter in 3-AT treated cells compared to the 10-fold inductio PMID:39566505

Phenotype: protein/peptide accumulation: decreased (amitrole)
Parent terms: is a protein/peptide accumulation: decreased
